Organism: Mus musculus
Source: MSigDB 2026.2.Mm, Mammalian Phenotype Ontology

Members (6):
- Recql4 (RecQ protein-like 4)
- Rspo2 (R-spondin 2)
- Fst (follistatin)
- Runx2 (runt related transcription factor 2)
- Irx1 (Iroquois homeobox 1)
- Ctnnb1 (catenin beta 1)

Gene list: MP_GROWTH_RETARDATION_OF_INCISORS
developmental delay of the growth of the incisors, the long pointed teeth, most anterior and prominent in the jaw
Exact source: MP:0005359
